# negative regulation of bone resorption

Organism: Xenopus tropicalis
Source: Gene Ontology annotations
Aspect: biological process
Evidence codes: IBA biological aspect of ancestor

Any process that stops, prevents, or reduces the frequency, rate or extent of bone resorption.

Genes annotated directly (2):
- gpr137b (G protein-coupled receptor 137B): involved in, IBA
- inpp5d (inositol polyphosphate-5-phosphatase D): involved in, IBA

Identifier: GO:0045779
Synonyms: down regulation of bone resorption; down-regulation of bone resorption; downregulation of bone resorption
Parent terms: is a regulation of bone resorption; is a negative regulation of bone remodeling
Regulates: negatively regulates bone resorption
